# lamellipodium assembly

Organism: Homo sapiens
Source: Gene Ontology annotations
Aspect: biological process
Evidence codes: IBA biological aspect of ancestor; IDA direct assay; IEA electronic annotation; IMP mutant phenotype; ISS sequence or structural similarity; TAS traceable author statement

Formation of a lamellipodium, a thin sheetlike extension of the surface of a migrating cell.

Genes annotated directly (25):
- ABLIM1 (actin binding LIM protein 1): acts upstream of or within, IMP PMID:22684256 | involved in, IBA; IEA
- ABLIM2 (actin binding LIM protein family member 2): involved in, IBA
- ABLIM3 (actin binding LIM protein family member 3): acts upstream of or within, IMP PMID:22684256 | involved in, IBA; IEA
- ARFIP2 (ARF interacting protein 2): involved in, TAS PMID:9312003
- ARHGEF4 (Rho guanine nucleotide exchange factor 4): involved in, IMP PMID:17599059; IEA
- ARHGEF6 (Rac/Cdc42 guanine nucleotide exchange factor 6): involved in, ISS; IBA; IEA
- ARHGEF7 (Rho guanine nucleotide exchange factor 7): involved in, ISS; IBA
- CARMIL1 (capping protein regulator and myosin 1 linker 1): involved in, IMP PMID:19846667
- CCDC88A (coiled-coil and HOOK domain protein 88A): involved in, IMP PMID:16139227
- CDH13 (cadherin 13): involved in, IDA PMID:15703273
- CYFIP1 (cytoplasmic FMR1 interacting protein 1): involved in, ISS; IBA
- DMTN (dematin actin binding protein): involved in, IBA
- GOLPH3 (golgi phosphoprotein 3): involved in, IMP PMID:23500462
- ITGB1 (integrin subunit beta 1): involved in, ISS (part of cellular response to ATP; occurs in microglial cell; part of cellular response to purine-containing compound; occurs in microglial cell)
- KIT (KIT proto-oncogene, receptor tyrosine kinase): involved in, ISS; IEA
- P2RY12 (purinergic receptor P2Y12): involved in, ISS (part of cellular response to ATP; occurs in microglial cell; part of cellular response to purine-containing compound; occurs in microglial cell)
- PARVB (parvin beta): involved in, IMP PMID:18325335; IBA
- PTPRO (protein tyrosine phosphatase receptor type O): involved in, ISS; IEA
- RAC1 (Rac family small GTPase 1): involved in, IMP PMID:9312003
- RHOD (ras homolog family member D): involved in, IMP PMID:23087206
- S1PR1 (sphingosine-1-phosphate receptor 1): involved in, ISS; IEA
- SPATA13 (spermatogenesis associated 13): involved in, IMP PMID:17599059; IBA; IEA
- SPEF1 (sperm flagellar and cilia associated 1): involved in, IMP PMID:31473225
- VCL (vinculin): involved in, ISS
- WHAMM (WASP homolog associated with actin, golgi membranes and microtubules): involved in, IMP PMID:23087206

Further genes annotated to more specific terms (1):
- SRGAP2 (SLIT-ROBO Rho GTPase activating protein 2)

Identifier: GO:0030032
Synonyms: lamellipodium biosynthesis; lamellipodium formation
Parent terms: is a lamellipodium organization; is a plasma membrane bounded cell projection assembly
Child terms with annotated genes: lamellipodium assembly involved in ameboidal cell migration (1)
